Gene set: icos
Organism: Homo sapiens
Source: Harmonizome dataset GeneRIF Biological Term Annotations
Set type: biological term
Association: gene-biological term associations from literature-supported statements describing functions of genes
Measurement: association by literature curation
inducible T-cell co-stimulator. The protein encoded by this gene belongs to the CD28 and CTLA-4 cell-surface receptor family. It forms homodimers and plays an important role in cell-cell signaling, immune responses, and regulation of cell proliferation. [provided by RefSeq, Jul 2008] (NCBI Entrez Gene Database, 29851)

Genes (27):
- ALK (ALK receptor tyrosine kinase)
- CASP1 (caspase 1)
- CD19 (CD19 molecule)
- CD28 (CD28 molecule)
- CD38 (CD38 molecule)
- CD4 (CD4 molecule)
- CD40LG (CD40 ligand)
- CD52 (CD52 molecule)
- CD80 (CD80 molecule)
- CD86 (CD86 molecule)
- CTLA4 (cytotoxic T-lymphocyte associated protein 4)
- CXCR3 (C-X-C motif chemokine receptor 3)
- CXCR5 (C-X-C motif chemokine receptor 5)
- FOXP3 (forkhead box P3)
- HAVCR2 (hepatitis A virus cellular receptor 2)
- ICOS (inducible T cell costimulator)
- ICOSLG (inducible T cell costimulator ligand)
- IL10 (interleukin 10)
- IL21 (interleukin 21)
- IL4 (interleukin 4)
- NPM1 (nucleophosmin 1)
- PDCD1 (programmed cell death 1)
- SH2D1A (SH2 domain containing 1A)
- STAT3 (signal transducer and activator of transcription 3)
- TGFB1 (transforming growth factor beta 1)
- TNFRSF13B (TNF receptor superfamily member 13B)
- TNFRSF13C (TNF receptor superfamily member 13C)
